pentose metabolic process
Mus musculus, Gene Ontology annotations

The chemical reactions and pathways involving a pentose, any monosaccharide with a chain of five carbon atoms in the molecule.

Identifier: GO:0019321
Synonyms: pentose metabolism
Parent terms: is a monosaccharide metabolic process
Child terms with annotated genes: xylulose metabolic process (3); D-ribose metabolic process (3); pentose biosynthetic process (3); pentose catabolic process (3); arabinose metabolic process (2); D-xylose metabolic process (3)
Aspect: biological process
Evidence codes: IBA biological aspect of ancestor; IDA direct assay

Genes annotated directly (2):
- Fggy (FGGY carbohydrate kinase domain containing): involved in, IBA
- Fkrp (fukutin related protein): acts upstream of or within, IDA PMID:31296900

Further genes annotated to more specific terms (13):
- Otogl (otogelin-like)
- Rbks (ribokinase)
- Dcxr (dicarbonyl L-xylulose reductase)
- Dhdh (dihydrodiol dehydrogenase)
- Cbr2 (carbonyl reductase 2)
- Xylb (xylulokinase homolog (H. influenzae))
- Otog (otogelin)
- Nudt5 (nudix hydrolase 5)
- Pgd (phosphogluconate dehydrogenase)
- G6pdx (glucose-6-phosphate dehydrogenase X-linked)
- G6pd2 (glucose-6-phosphate dehydrogenase 2)
- Uxs1 (UDP-glucuronate decarboxylase 1)
- Rpia (ribose 5-phosphate isomerase A)
